# TUBG1

Organism: Homo sapiens
Source: miEAA, miRTarBase mature

microRNAs (19):
hsa-miR-199b-5p, hsa-miR-3121-3p, hsa-miR-302c-3p, hsa-miR-324-3p, hsa-miR-3164, hsa-miR-6820-3p, hsa-miR-1229-3p, hsa-miR-4474-5p, hsa-miR-1825, hsa-miR-148b-3p, hsa-miR-6083, hsa-miR-199a-5p, hsa-miR-187-3p, hsa-miR-577, hsa-miR-520f-3p, hsa-miR-5586-5p, hsa-miR-99a-5p, hsa-miR-4477a, hsa-miR-26a-5p
